IGFBP1 (Homo sapiens): relations recorded in curated interaction databases

IGFBP1 interacts with ADAMTS1 (IntAct/BioGRID) [PMID 28514442, 33961781]; BAG6 (IntAct) [PMID 32814053]; BRD4 (BioGRID) [PMID 31753913]; CD59 (IntAct/BioGRID) [PMID 28514442]; CTBP1 (IntAct/BioGRID) [PMID 28514442, 33961781]; CTBP2 (IntAct/BioGRID) [PMID 28514442]; DMWD (IntAct) [PMID 32814053]; FAM20C (IntAct) [PMID 26091039]; FOXO4 (BIND) [PMID 16054032]; GNB2 (IntAct/BioGRID) [PMID 28514442]; GTPBP2 (IntAct/BioGRID) [PMID 28514442, 33961781]; H1-7 (BioGRID) [PMID 33961781]; HNF1A (BIND) [PMID 14988562]; HNF4A (BIND) [PMID 14988562]; IGF1 (BIND/IntAct/DIP/HPRD) [PMID 10350456, 10407151, 16924115, 22578544]; IGF2 (BIND/IntAct/DIP/BioGRID/HPRD) [PMID 10407151, 10810289, 22578544, 28514442, 33961781]; IGFBP4 (IntAct/DIP) [PMID 16924115]; KLF11 (IntAct) [PMID 32814053]; LMF2 (IntAct/BioGRID) [PMID 28514442, 33961781]; MMP26 (HPRD) [PMID 12119297]; MYC (BIND) [PMID 12808131]; NDST2 (IntAct/BioGRID) [PMID 28514442]; PLAT (IntAct/BioGRID) [PMID 28514442, 33961781]; PLXDC2 (IntAct/BioGRID) [PMID 28514442, 33961781]; PTPN3 (IntAct/BioGRID) [PMID 28514442, 33961781].
IGFBP1 interacts with SMOC1 (IntAct/BioGRID) [PMID 28514442]; SPRED1 (IntAct) [PMID 32814053]; SUSD5 (IntAct/BioGRID) [PMID 28514442, 33961781]; TAF1 (BIND) [PMID 12808131]; TF (HPRD) [PMID 11297622]; TIMP1 (IntAct/BioGRID) [PMID 28514442, 33961781]; TIMP3 (IntAct/BioGRID) [PMID 28514442]; TRIP6 (IntAct/BioGRID) [PMID 28514442, 33961781]; USP46 (IntAct/BioGRID) [PMID 28514442]; ZNF664 (IntAct/BioGRID) [PMID 28514442]; ZNF696 (IntAct/BioGRID) [PMID 28514442, 33961781]; ZRANB1 (BioGRID) [PMID 35944360].